Organism: Xenopus tropicalis
Source: Alliance of Genome Resources disease annotations
Evidence codes: IEA electronic annotation

Associated genes (1):
- sipa1l3 (signal induced proliferation associated 1 like 3): implicated via orthology, IEA based on SIPA1L3 (Hsa)

Disease: cataract 45
A cataract that has material basis in homozygous mutation in the SIPA1L3 gene on chromosome 19q13.
Identifier: DOID:0110262
Synonyms: CTRCT45
Parent terms: is a autosomal recessive disease; is a cataract
